Organism: Rattus norvegicus
Source: Rat Genome Database disease ontology annotations
Evidence codes: ISO sequence orthology; ISS sequence or structural similarity

Genes annotated directly (1):
- Mymx (myomixer, myoblast fusion factor): ISO from OMIM; ISO from ClinVar PMID:25741868; ISS from MouseDO

Disease: Carey-Fineman-Ziter syndrome 2
A Carey-Fineman-Ziter syndrome characterized by motor developmental delay, facial weakness, hypotonia, growth restriction, feeding difficulties, and velopharyngeal insufficiency that has material basis inhomozygous mutation in MYMX gene on chromosome 6p21.
Identifier: DOID:0061116
Synonyms: CFZS2
Parent terms: is a autosomal recessive disease; is a Carey-Fineman-Ziter syndrome
